Gene list: anchoring collagen complex
Species: Homo sapiens
Database: Harmonizome dataset COMPARTMENTS Curated Protein Localization Evidence Scores
Description: Any collagen complex which links one collagen assembly, such as a collagen fibril or sheet, to other structures. (Gene Ontology, GO_0030934)
Set type: cellular component
Association: protein-cellular component associations by integrating evidence from manual literature curation
Measurement: association by literature curation

Genes (10):
COL14A1, COL12A1, COL6A1, COL9A1, COL9A3, COL9A2, COL16A1, COL7A1, COL6A3, DCN
